# profilin

Organism: Homo sapiens
Source: Harmonizome dataset GeneRIF Biological Term Annotations
Set type: biological term
Association: gene-biological term associations from literature-supported statements describing functions of genes
Measurement: association by literature curation

Genes (8):
RAP1A, PALLD, CTSK, ANXA5, PFN2, PFN1, SMN1, COBL
